Disease: non-syndromic X-linked intellectual disability 96
Species: Homo sapiens
Database: Alliance of Genome Resources disease annotations
Description: A non-syndromic X-linked intellectual disability characterized by mild to moderate intellectual disability that has material basis in hemizygous mutation in SYP on chromosome Xp11.23.
Identifier: DOID:0112035
Synonyms: INTELLECTUAL DISABILITY, X-LINKED 96; MRX96; XLID96; X-linked intellectual developmental disorder 96; X-linked mental retardation 96
Parent terms: is a non-syndromic X-linked intellectual disability; is a X-linked recessive disease
Evidence codes: IAGP association of genotype and phenotype

Associated genes (1):
- SYP (synaptophysin): implicated, IAGP
